GO term: regulatory region RNA binding
Species: Drosophila melanogaster
Database: Gene Ontology annotations
Description: Binding to a RNA region that regulates a nucleic acid-based process. Such processes include transcription, DNA replication, and DNA repair.
Identifier: GO:0001069
Parent terms: is a transcription regulatory region nucleic acid binding; is a RNA binding
Aspect: molecular function
Evidence codes: IDA direct assay

Genes annotated directly (1):
- mle (maleless): enables, IDA PMID:28355180
